Organism: Homo sapiens
Source: GTRD 20.06 (part 3 of 6)
Method: at least one ChIP-seq meta-cluster of the factor in the promoter, -1000 to +100 bp from the transcription start site

Bound genes, continued:
ENSG00000255864, ENSG00000255872, ENSG00000255921, ENSG00000255966, ENSG00000255992, ENSG00000256028, ENSG00000256030, ENSG00000256035, ENSG00000256073, ENSG00000256100, ENSG00000256128, ENSG00000256206, ENSG00000256248, ENSG00000256276, ENSG00000256377, ENSG00000256407, ENSG00000256500, ENSG00000256514, ENSG00000256566, ENSG00000256591, ENSG00000256594, ENSG00000256632, ENSG00000256646, ENSG00000256725, ENSG00000256742,
ENSG00000256825, ENSG00000256861, ENSG00000256906, ENSG00000256950, ENSG00000256966, ENSG00000256982, ENSG00000257052, ENSG00000257126, ENSG00000257129, ENSG00000257135, ENSG00000257155, ENSG00000257221, ENSG00000257252, ENSG00000257303, ENSG00000257327, ENSG00000257341, ENSG00000257345, ENSG00000257355, ENSG00000257379, ENSG00000257404, ENSG00000257433, ENSG00000257488, ENSG00000257489, ENSG00000257512, ENSG00000257545,
ENSG00000257622, ENSG00000257718, ENSG00000257800, ENSG00000257808, ENSG00000257839, ENSG00000257878, ENSG00000257921, ENSG00000258012, ENSG00000258017, ENSG00000258038, ENSG00000258048, ENSG00000258072, ENSG00000258082, ENSG00000258101, ENSG00000258125, ENSG00000258128, ENSG00000258168, ENSG00000258186, ENSG00000258256, ENSG00000258285, ENSG00000258311, ENSG00000258325, ENSG00000258376, ENSG00000258384, ENSG00000258404,
ENSG00000258446, ENSG00000258457, ENSG00000258465, ENSG00000258507, ENSG00000258529, ENSG00000258539, ENSG00000258568, ENSG00000258569, ENSG00000258592, ENSG00000258633, ENSG00000258636, ENSG00000258653, ENSG00000258655, ENSG00000258658, ENSG00000258665, ENSG00000258674, ENSG00000258677, ENSG00000258689, ENSG00000258691, ENSG00000258704, ENSG00000258728, ENSG00000258741, ENSG00000258743, ENSG00000258748, ENSG00000258777,
ENSG00000258790, ENSG00000258815, ENSG00000258881, ENSG00000258924, ENSG00000258957, ENSG00000258982, ENSG00000258999, ENSG00000259053, ENSG00000259060, ENSG00000259066, ENSG00000259080, ENSG00000259088, ENSG00000259098, ENSG00000259130, ENSG00000259132, ENSG00000259164, ENSG00000259171, ENSG00000259215, ENSG00000259242, ENSG00000259251, ENSG00000259275, ENSG00000259285, ENSG00000259316, ENSG00000259319, ENSG00000259347,
ENSG00000259349, ENSG00000259363, ENSG00000259374, ENSG00000259424, ENSG00000259425, ENSG00000259467, ENSG00000259475, ENSG00000259522, ENSG00000259560, ENSG00000259577, ENSG00000259595, ENSG00000259642, ENSG00000259685, ENSG00000259687, ENSG00000259692, ENSG00000259700, ENSG00000259717, ENSG00000259755, ENSG00000259774, ENSG00000259784, ENSG00000259786, ENSG00000259788, ENSG00000259826, ENSG00000259827, ENSG00000259843,
ENSG00000259867, ENSG00000259943, ENSG00000259984, ENSG00000260000, ENSG00000260007, ENSG00000260018, ENSG00000260081, ENSG00000260093, ENSG00000260101, ENSG00000260113, ENSG00000260148, ENSG00000260156, ENSG00000260170, ENSG00000260213, ENSG00000260219, ENSG00000260233, ENSG00000260249, ENSG00000260274, ENSG00000260281, ENSG00000260282, ENSG00000260285, ENSG00000260338, ENSG00000260342, ENSG00000260352, ENSG00000260404,
ENSG00000260430, ENSG00000260475, ENSG00000260493, ENSG00000260498, ENSG00000260519, ENSG00000260526, ENSG00000260537, ENSG00000260565, ENSG00000260572, ENSG00000260608, ENSG00000260641, ENSG00000260657, ENSG00000260669, ENSG00000260714, ENSG00000260729, ENSG00000260735, ENSG00000260742, ENSG00000260774, ENSG00000260778, ENSG00000260782, ENSG00000260806, ENSG00000260828, ENSG00000260851, ENSG00000260874, ENSG00000260908,
ENSG00000260924, ENSG00000260927, ENSG00000260992, ENSG00000261002, ENSG00000261029, ENSG00000261067, ENSG00000261071, ENSG00000261130, ENSG00000261147, ENSG00000261202, ENSG00000261215, ENSG00000261220, ENSG00000261226, ENSG00000261242, ENSG00000261332, ENSG00000261349, ENSG00000261420, ENSG00000261423, ENSG00000261427, ENSG00000261431, ENSG00000261437, ENSG00000261459, ENSG00000261471, ENSG00000261485, ENSG00000261487,
ENSG00000261514, ENSG00000261553, ENSG00000261575, ENSG00000261595, ENSG00000261717, ENSG00000261761, ENSG00000261832, ENSG00000261884, ENSG00000261886, ENSG00000262001, ENSG00000262099, ENSG00000262302, ENSG00000262304, ENSG00000262481, ENSG00000262583, ENSG00000262587, ENSG00000262633, ENSG00000262660, ENSG00000262728, ENSG00000262879, ENSG00000262962, ENSG00000263020, ENSG00000263063, ENSG00000263146, ENSG00000263212,
ENSG00000263293, ENSG00000263307, ENSG00000263551, ENSG00000263620, ENSG00000263627, ENSG00000263709, ENSG00000263798, ENSG00000263809, ENSG00000263884, ENSG00000263917, ENSG00000263963, ENSG00000264066, ENSG00000264070, ENSG00000264148, ENSG00000264187, ENSG00000264193, ENSG00000264300, ENSG00000264538, ENSG00000264545, ENSG00000264668, ENSG00000264714, ENSG00000264772, ENSG00000264845, ENSG00000264860, ENSG00000264920,
ENSG00000265008, ENSG00000265028, ENSG00000265257, ENSG00000265342, ENSG00000265451, ENSG00000265690, ENSG00000265818, ENSG00000265883, ENSG00000265888, ENSG00000266202, ENSG00000266364, ENSG00000266441, ENSG00000266473, ENSG00000266575, ENSG00000266673, ENSG00000266824, ENSG00000266865, ENSG00000266885, ENSG00000266904, ENSG00000266907, ENSG00000266913, ENSG00000266929, ENSG00000266933, ENSG00000266950, ENSG00000266959,
ENSG00000266969, ENSG00000267001, ENSG00000267002, ENSG00000267022, ENSG00000267047, ENSG00000267059, ENSG00000267110, ENSG00000267120, ENSG00000267121, ENSG00000267140, ENSG00000267142, ENSG00000267144, ENSG00000267173, ENSG00000267174, ENSG00000267179, ENSG00000267188, ENSG00000267191, ENSG00000267228, ENSG00000267261, ENSG00000267265, ENSG00000267268, ENSG00000267278, ENSG00000267280, ENSG00000267282, ENSG00000267299,
ENSG00000267314, ENSG00000267321, ENSG00000267322, ENSG00000267332, ENSG00000267334, ENSG00000267340, ENSG00000267360, ENSG00000267383, ENSG00000267385, ENSG00000267395, ENSG00000267396, ENSG00000267416, ENSG00000267422, ENSG00000267432, ENSG00000267475, ENSG00000267477, ENSG00000267530, ENSG00000267532, ENSG00000267552, ENSG00000267581, ENSG00000267598, ENSG00000267629, ENSG00000267640, ENSG00000267642, ENSG00000267676,
ENSG00000267699, ENSG00000267737, ENSG00000267740, ENSG00000267750, ENSG00000267751, ENSG00000267765, ENSG00000267775, ENSG00000267778, ENSG00000267827, ENSG00000267852, ENSG00000267858, ENSG00000267905, ENSG00000267952, ENSG00000268061, ENSG00000268107, ENSG00000268133, ENSG00000268163, ENSG00000268173, ENSG00000268186, ENSG00000268230, ENSG00000268266, ENSG00000268326, ENSG00000268364, ENSG00000268400, ENSG00000268510,
ENSG00000268643, ENSG00000268660, ENSG00000268744, ENSG00000268750, ENSG00000268790, ENSG00000268849, ENSG00000268858, ENSG00000268869, ENSG00000268870, ENSG00000268889, ENSG00000268957, ENSG00000269019, ENSG00000269026, ENSG00000269037, ENSG00000269038, ENSG00000269054, ENSG00000269107, ENSG00000269110, ENSG00000269139, ENSG00000269145, ENSG00000269181, ENSG00000269303, ENSG00000269307, ENSG00000269388, ENSG00000269403,
ENSG00000269473, ENSG00000269476, ENSG00000269514, ENSG00000269533, ENSG00000269547, ENSG00000269590, ENSG00000269646, ENSG00000269749, ENSG00000269859, ENSG00000269921, ENSG00000269961, ENSG00000269981, ENSG00000270024, ENSG00000270069, ENSG00000270136, ENSG00000270149, ENSG00000270177, ENSG00000270299, ENSG00000270316, ENSG00000270332, ENSG00000270344, ENSG00000270412, ENSG00000270419, ENSG00000270435, ENSG00000270443,
ENSG00000270504, ENSG00000270533, ENSG00000270562, ENSG00000270604, ENSG00000270607, ENSG00000270673, ENSG00000270705, ENSG00000270712, ENSG00000270761, ENSG00000270870, ENSG00000270876, ENSG00000270982, ENSG00000270992, ENSG00000271002, ENSG00000271040, ENSG00000271099, ENSG00000271109, ENSG00000271119, ENSG00000271200, ENSG00000271335, ENSG00000271361, ENSG00000271380, ENSG00000271414, ENSG00000271418, ENSG00000271443,
ENSG00000271486, ENSG00000271538, ENSG00000271576, ENSG00000271616, ENSG00000271707, ENSG00000271727, ENSG00000271741, ENSG00000271779, ENSG00000271784, ENSG00000271849, ENSG00000271853, ENSG00000271855, ENSG00000271857, ENSG00000271888, ENSG00000271918, ENSG00000271938, ENSG00000271949, ENSG00000271991, ENSG00000272057, ENSG00000272081, ENSG00000272086, ENSG00000272104, ENSG00000272145, ENSG00000272146, ENSG00000272162,
ENSG00000272172, ENSG00000272192, ENSG00000272195, ENSG00000272205, ENSG00000272269, ENSG00000272273, ENSG00000272277, ENSG00000272297, ENSG00000272410, ENSG00000272438, ENSG00000272459, ENSG00000272502, ENSG00000272523, ENSG00000272524, ENSG00000272525, ENSG00000272556, ENSG00000272562, ENSG00000272617, ENSG00000272645, ENSG00000272647, ENSG00000272657, ENSG00000272662, ENSG00000272663, ENSG00000272677, ENSG00000272679,
ENSG00000272692, ENSG00000272693, ENSG00000272721, ENSG00000272734, ENSG00000272741, ENSG00000272752, ENSG00000272762, ENSG00000272772, ENSG00000272822, ENSG00000272853, ENSG00000272869, ENSG00000272884, ENSG00000272888, ENSG00000272894, ENSG00000272896, ENSG00000272916, ENSG00000272921, ENSG00000272931, ENSG00000272933, ENSG00000272967, ENSG00000272969, ENSG00000272980, ENSG00000272994, ENSG00000273004, ENSG00000273015,
ENSG00000273062, ENSG00000273084, ENSG00000273106, ENSG00000273129, ENSG00000273154, ENSG00000273155, ENSG00000273179, ENSG00000273184, ENSG00000273189, ENSG00000273217, ENSG00000273249, ENSG00000273269, ENSG00000273270, ENSG00000273291, ENSG00000273297, ENSG00000273299, ENSG00000273340, ENSG00000273341, ENSG00000273345, ENSG00000273432, ENSG00000273472, ENSG00000273537, ENSG00000273571, ENSG00000273596, ENSG00000273628,
ENSG00000273654, ENSG00000273674, ENSG00000273677, ENSG00000273734, ENSG00000273784, ENSG00000273796, ENSG00000273961, ENSG00000273998, ENSG00000274086, ENSG00000274259, ENSG00000274269, ENSG00000274322, ENSG00000274430, ENSG00000274605, ENSG00000274637, ENSG00000274647, ENSG00000274760, ENSG00000274775, ENSG00000274798, ENSG00000274823, ENSG00000274874, ENSG00000274922, ENSG00000275011, ENSG00000275038, ENSG00000275069,
ENSG00000275198, ENSG00000275294, ENSG00000275359, ENSG00000275437, ENSG00000275468, ENSG00000275515, ENSG00000275559, ENSG00000275613, ENSG00000275630, ENSG00000275645, ENSG00000275646, ENSG00000275674, ENSG00000276087, ENSG00000276089, ENSG00000276116, ENSG00000276141, ENSG00000276185, ENSG00000276302, ENSG00000276431, ENSG00000276496, ENSG00000276609, ENSG00000276784, ENSG00000276805, ENSG00000276958, ENSG00000276991,
ENSG00000277013, ENSG00000277072, ENSG00000277108, ENSG00000277112, ENSG00000277142, ENSG00000277269, ENSG00000277324, ENSG00000277427, ENSG00000277444, ENSG00000277460, ENSG00000277465, ENSG00000277502, ENSG00000277511, ENSG00000277524, ENSG00000277599, ENSG00000277602, ENSG00000277764, ENSG00000277782, ENSG00000277830, ENSG00000277922, ENSG00000277967, ENSG00000277986, ENSG00000278013, ENSG00000278045, ENSG00000278050,
ENSG00000278077, ENSG00000278144, ENSG00000278200, ENSG00000278334, ENSG00000278404, ENSG00000278667, ENSG00000278694, ENSG00000278773, ENSG00000278822, ENSG00000278862, ENSG00000278894, ENSG00000278922, ENSG00000278952, ENSG00000278962, ENSG00000278966, ENSG00000278982, ENSG00000279048, ENSG00000279063, ENSG00000279069, ENSG00000279075, ENSG00000279086, ENSG00000279114, ENSG00000279123, ENSG00000279126, ENSG00000279129,
ENSG00000279140, ENSG00000279161, ENSG00000279164, ENSG00000279187, ENSG00000279198, ENSG00000279212, ENSG00000279227, ENSG00000279255, ENSG00000279257, ENSG00000279259, ENSG00000279269, ENSG00000279283, ENSG00000279296, ENSG00000279306, ENSG00000279329, ENSG00000279362, ENSG00000279369, ENSG00000279393, ENSG00000279407, ENSG00000279444, ENSG00000279446, ENSG00000279491, ENSG00000279539, ENSG00000279579, ENSG00000279584,
ENSG00000279601, ENSG00000279602, ENSG00000279605, ENSG00000279609, ENSG00000279613, ENSG00000279631, ENSG00000279641, ENSG00000279673, ENSG00000279689, ENSG00000279691, ENSG00000279708, ENSG00000279711, ENSG00000279713, ENSG00000279725, ENSG00000279742, ENSG00000279748, ENSG00000279753, ENSG00000279791, ENSG00000279799, ENSG00000279809, ENSG00000279827, ENSG00000279840, ENSG00000279859, ENSG00000279865, ENSG00000279879,
ENSG00000279884, ENSG00000279901, ENSG00000279908, ENSG00000279913, ENSG00000279956, ENSG00000279988, ENSG00000280003, ENSG00000280032, ENSG00000280035, ENSG00000280040, ENSG00000280046, ENSG00000280122, ENSG00000280129, ENSG00000280132, ENSG00000280161, ENSG00000280168, ENSG00000280177, ENSG00000280186, ENSG00000280187, ENSG00000280194, ENSG00000280211, ENSG00000280233, ENSG00000280277, ENSG00000280302, ENSG00000280303,
ENSG00000280331, ENSG00000280340, ENSG00000280367, ENSG00000280414, ENSG00000280417, ENSG00000280426, ENSG00000280440, ENSG00000280530, ENSG00000280571, ENSG00000280607, ENSG00000280671, ENSG00000280717, ENSG00000280734, ENSG00000280778, ENSG00000280893, ENSG00000280987, ENSG00000281010, ENSG00000281126, ENSG00000281311, ENSG00000281348, ENSG00000281501, ENSG00000281548, ENSG00000281566, ENSG00000281620, ENSG00000281741,
ENSG00000281808, ENSG00000282206, ENSG00000282278, ENSG00000282381, ENSG00000282413, ENSG00000282527, ENSG00000282682, ENSG00000282718, ENSG00000282827, ENSG00000282836, ENSG00000282840, ENSG00000282870, ENSG00000282907, ENSG00000282988, ENSG00000282995, ENSG00000282996, ENSG00000283023, ENSG00000283108, ENSG00000283117, ENSG00000283138, ENSG00000283142, ENSG00000283143, ENSG00000283151, ENSG00000283189, ENSG00000283196,
ENSG00000283201, ENSG00000283208, ENSG00000283224, ENSG00000283233, ENSG00000283263, ENSG00000283321, ENSG00000283332, ENSG00000283352, ENSG00000283403, ENSG00000283411, ENSG00000283430, ENSG00000283515, ENSG00000283528, ENSG00000283549, ENSG00000283554, ENSG00000283563, ENSG00000283577, ENSG00000283580, ENSG00000283590, ENSG00000283619, ENSG00000283635, ENSG00000283663, ENTPD1-AS1, ENTPD2, ENTPD3,
ENTPD3-AS1, ENTPD4, ENTPD5, ENTPD6, ENTPD7, ENTPD8, ENTR1, ENTREP2, ENTREP3, ENY2, EOGT, EOLA1, EOLA1-DT, EOLA2, EOLA2-DT, EOMES, EP300, EP300-AS1, EP400, EP400P1, EPAS1, EPB41, EPB41L1, EPB41L2, EPB41L3,
EPB41L4A, EPB41L4A-DT, EPB41L4B, EPB41L5, EPC1, EPC1-AS1, EPC2, EPCAM, EPCIP-AS1, EPDR1, EPG5, EPHA1, EPHA1-AS1, EPHA10, EPHA2, EPHA3, EPHA4, EPHA6, EPHA7, EPHB1, EPHB2, EPHB3, EPHB4, EPHB6, EPHX1,
EPHX2, EPHX3, EPHX4, EPIC1, EPIST, EPM2A, EPM2A-DT, EPM2AIP1, EPN1, EPN2, EPN3, EPOR, EPPK1, EPRS1, EPS15, EPS15-AS1, EPS15L1, EPS8, EPS8L1, EPS8L2, EPSTI1, ERAL1, ERAP1, ERAP2, ERBB2,
ERBB3, ERBIN, ERC1, ERC2, ERCC1, ERCC2, ERCC3, ERCC4, ERCC5, ERCC6, ERCC6L, ERCC6L2, ERCC6L2-AS1, ERCC8, EREG, ERF, ERFE, ERG, ERG28, ERGIC1, ERGIC2, ERGIC3, ERH, ERI1, ERI2,
ERI3, ERICH1, ERICH6, ERICH6-AS1, ERICH6B, ERLEC1, ERLIN1, ERLIN2, ERMAP, ERMARD, ERMN, ERMP1, ERN1, ERN2, ERO1A, ERO1B, ERP29, ERP44, ERRFI1, ERV3-1, ERVK3-1, ERVMER34-1, ESAM, ESAM-AS1, ESCO1,
ESCO2, ESD, ESF1, ESPL1, ESPN, ESPNL, ESR2, ESRP1, ESRP2, ESRRA, ESRRG, ESS2, ESYT1, ESYT2, ESYT3, ETAA1, ETF1, ETFA, ETFB, ETFBKMT, ETFDH, ETFRF1, ETHE1, ETNK1, ETNK1-DT,
ETNK2, ETNPPL, ETS1, ETS2, ETV1, ETV2, ETV3, ETV4, ETV5, ETV6, EVA1B, EVA1C, EVC, EVC2, EVI5, EVI5L, EVL, EVPL, EVPLL, EWSAT1, EWSR1, EXD1, EXD2, EXD3, EXO1,
EXO5, EXOC1, EXOC2, EXOC3, EXOC3L1, EXOC3L2, EXOC3L4, EXOC4, EXOC5, EXOC6, EXOC6B, EXOC7, EXOC8, EXOG, EXOSC1, EXOSC10, EXOSC2, EXOSC3, EXOSC4, EXOSC5, EXOSC6, EXOSC7, EXOSC8, EXOSC9, EXPH5,
EXT1, EXT2, EXTL1, EXTL2, EXTL3, EXTL3-AS1, EYA1, EYA2, EYA3, EYA4, EZH1, EZH2, EZR, EZR-AS1, F11-AS1, F11R, F12, F13A1, F2R, F2RL1, F2RL3, F3, F7, F8, FA2H,
FAABTP, FAAH, FAAP100, FAAP20, FAAP24, FABP3, FABP5, FABP5P3, FADD, FADS1, FADS2, FADS3, FADS6, FAF1, FAF2, FAH, FAHD1, FAHD2A, FAHD2B, FAIM, FALEC, FAM107B, FAM110A, FAM110B, FAM110C,
FAM111A, FAM111A-DT, FAM111B, FAM114A1, FAM114A2, FAM117A, FAM117B, FAM120A, FAM120AOS, FAM120B, FAM120C, FAM124A, FAM124B, FAM131A, FAM131B, FAM131B-AS2, FAM131C, FAM133A, FAM133B, FAM135A, FAM135A-AS1, FAM13A, FAM13B, FAM13C, FAM149A,
FAM149B1, FAM151B, FAM151B-DT, FAM156A, FAM157D, FAM161A, FAM161B, FAM162A, FAM168A, FAM168B, FAM169A, FAM169BP, FAM171A1, FAM171A2, FAM171B, FAM174A, FAM174A-DT, FAM174B, FAM174C, FAM178B, FAM184A, FAM185A, FAM186A, FAM187A, FAM193A,
FAM193B, FAM199X, FAM204A, FAM20A, FAM20B, FAM20C, FAM216A, FAM217A, FAM217B, FAM218A, FAM219A, FAM219B, FAM21EP, FAM220A, FAM221A, FAM221B, FAM222A, FAM222B, FAM227A, FAM227B, FAM228B, FAM229A, FAM229B, FAM234A, FAM234B,
FAM237A, FAM237B, FAM239A, FAM241B, FAM24B, FAM27B, FAM32A, FAM3A, FAM3C, FAM43A, FAM47E, FAM47E-STBD1, FAM50A, FAM50B, FAM53A, FAM53B, FAM66B, FAM76A, FAM76B, FAM78A, FAM78B, FAM81A, FAM81B, FAM86B1, FAM86B2,
FAM86B2-DT, FAM86B3P, FAM86C1P, FAM86C2P, FAM86DP, FAM86EP, FAM86FP, FAM86GP, FAM86HP, FAM86JP, FAM86KP, FAM86MP, FAM87B, FAM88B, FAM89A, FAM8A1, FAM90A1, FAM91A1, FAN1, FANCA, FANCB, FANCD2, FANCE, FANCG, FANCI,
FANCL, FANCM, FANK1, FAR1, FAR2, FAR2P2, FARP1, FARP2, FARS2, FARSA, FARSB, FAS, FASN, FASTK, FASTKD1, FASTKD2, FASTKD3, FASTKD4, FASTKD5, FAT1, FAT4, FAU, FAUP4, FAXC, FAXDC2,
FBF1, FBH1, FBL, FBLIM1, FBLL1, FBLN1, FBLN2, FBLN7, FBN1, FBN1-DT, FBN2, FBN3, FBRS, FBRSL1, FBXL12, FBXL13, FBXL14, FBXL15, FBXL16, FBXL17, FBXL18, FBXL19, FBXL19-AS1, FBXL2, FBXL20,
FBXL3, FBXL4, FBXL5, FBXL6, FBXL7, FBXL8, FBXL9P, FBXO10, FBXO11, FBXO15, FBXO16, FBXO17, FBXO2, FBXO21, FBXO22, FBXO24, FBXO25, FBXO27, FBXO28, FBXO3, FBXO30, FBXO31, FBXO32, FBXO33, FBXO34,
FBXO34-AS1, FBXO36, FBXO38, FBXO39, FBXO4, FBXO41, FBXO42, FBXO43, FBXO44, FBXO45, FBXO46, FBXO47, FBXO48, FBXO5, FBXO6, FBXO7, FBXO8, FBXO9, FBXW11, FBXW2, FBXW4, FBXW5, FBXW7, FBXW8, FBXW9,
FCF1, FCGR2A, FCGRT, FCHO1, FCHO2, FCHSD1, FCHSD2, FCMR, FCSK, FDFT1, FDPS, FDX1, FDX2, FDXACB1, FDXR, FECH, FEM1B, FEM1C, FEN1, FER, FER1L4, FER1L5, FERMT1, FERMT2, FERMT3,
FERRY3, FES, FEZ2, FEZF1, FEZF1-AS1, FFAR4, FGD1, FGD2, FGD4, FGD5-AS1, FGD6, FGF11, FGF12, FGF12-AS2, FGF13, FGF13-AS1, FGF14-AS2, FGF14-IT1, FGF2, FGF22, FGF5, FGFBP3, FGFR1, FGFR1OP2, FGFR2,
FGFR3, FGFR4, FGFRL1, FGG, FGGY, FGL1, FGR, FH, FHAD1, FHDC1, FHIP1A, FHIP1A-DT, FHIP1B, FHIP2A, FHIP2B, FHIT, FHL1, FHL1P1, FHL2, FHL3, FHOD1, FHOD3, FIBCD1, FIBP, FICD,
FIG4, FIGN, FIGNL1, FIGNL2-DT, FILIP1L, FILNC1, FIP1L1, FIRRE, FIRRM, FIS1, FITM2, FIZ1, FJX1, FKBP10, FKBP11, FKBP14, FKBP15, FKBP1A, FKBP1B, FKBP2, FKBP3, FKBP4, FKBP5, FKBP7, FKBP8,
FKBP9, FKBPL, FKRP, FKTN, FKTN-AS1, FLAD1, FLCN, FLII, FLJ13224, FLJ30679, FLJ33534, FLJ38576, FLJ46284, FLNA, FLNC, FLNC-AS1, FLOT1, FLOT2, FLRT3, FLT3, FLT3LG, FLT4, FLVCR1, FLVCR1-DT, FLVCR2,
FLYWCH1, FLYWCH2, FMC1, FMC1-LUC7L2, FMN1, FMNL1, FMNL1-AS1, FMNL2, FMNL3, FMO5, FMR1, FMR1-AS1, FMR1NB, FN1, FN3K, FN3KRP, FNBP1, FNBP1L, FNBP4, FNDC10, FNDC11, FNDC3A, FNDC3B, FNDC4, FNIP1,
FNIP2, FNTA, FNTB, FO704657.1, FOCAD, FOCAD-AS1, FOS, FOSB, FOSL1, FOSL2, FOXA1, FOXA3, FOXC1, FOXD1, FOXD3, FOXD3-AS1, FOXF2, FOXH1, FOXI2, FOXI3, FOXJ1, FOXJ2, FOXJ3, FOXK1, FOXK2,
FOXL1, FOXL2, FOXL2NB, FOXM1, FOXN2, FOXN3, FOXO1, FOXO1B, FOXO3, FOXO4, FOXP1, FOXP2, FOXP4, FOXP4-AS1, FOXQ1, FOXRED1, FOXRED2, FP325332.1, FP565171.1, FPGS, FPGT, FPGT-TNNI3K, FPR1, FPR2, FRA10AC1,
FRAS1, FRAT1, FRAT2, FREM2, FRG1, FRG1-DT, FRG1BP, FRG1CP, FRG1FP, FRG1HP, FRG1JP, FRMD4A, FRMD4B, FRMD5, FRMD6, FRMD6-AS1, FRMD8, FRMPD1, FRRS1, FRRS1L, FRS2, FRS3, FRY, FRYL, FRZB,
FSAF1, FSBP, FSCN1, FSD1, FSD1L, FSIP1, FSIP2, FST, FSTL1, FSTL3, FSTL5, FTCDNL1, FTH1, FTL, FTO, FTSJ1, FTSJ3, FTX, FUBP1, FUBP3, FUCA1, FUCA2, FUNDC1, FUNDC2, FUOM,
FURIN, FUS, FUT1, FUT4, FUT8, FUT9, FUZ, FXN, FXR1, FXR2, FXYD2, FXYD5, FXYD6, FXYD6-FXYD2, FYB2, FYCO1, FYN, FYRD1, FYTTD1, FZD1, FZD2, FZD3, FZD4, FZD4-DT, FZD5,
FZD6, FZD7, FZD8, FZD9, FZR1, G0S2, G2E3, G2E3-AS1, G3BP1, G3BP2, G6PC3, G6PD, GAA, GAB1, GAB2, GAB3, GABARAP, GABARAPL1, GABARAPL2, GABBR1, GABPA, GABPB1, GABPB2, GABRA2, GABRA5,
GABRB3, GABRE, GABRG3, GABRQ, GAD1, GADD45A, GADD45B, GADD45G, GADD45GIP1, GAK, GAL, GAL3ST1, GAL3ST3, GAL3ST4, GALC, GALE, GALK1, GALK2, GALM, GALNS, GALNT1, GALNT10, GALNT11, GALNT12, GALNT13,
GALNT14, GALNT16, GALNT17, GALNT18, GALNT2, GALNT3, GALNT4, GALNT5, GALNT6, GALNT7, GALNT7-DT, GALT, GAMT, GAN, GANAB, GANC, GAPDH, GAPDHP52, GAPVD1, GAR1, GAR1-DT, GAREM1, GAREM2, GARIN5A, GARNL3,
GARRE1, GARS1, GART, GAS1, GAS2, GAS2L1, GAS2L3, GAS5, GAS6, GAS6-DT, GAS7, GASK1A, GATA1, GATA2, GATA3, GATA3-AS1, GATA4, GATA5, GATA6-AS1, GATAD2A, GATAD2B, GATB, GATC, GATD1, GATD1-DT,
GATD3, GATM, GBA1, GBA1LP, GBA2, GBF1, GBGT1, GBX1, GBX2, GBX2-AS1, GCA, GCAT, GCAWKR, GCC1, GCC2, GCC2-AS1, GCDH, GCFC2, GCH1, GCHFR, GCK, GCKR, GCLC, GCLM, GCN1,
GCNT1, GCNT2, GCOM1, GCSAML, GCSH, GDA, GDAP1, GDAP2, GDE1, GDF1, GDF11, GDF15, GDF5, GDF6, GDF9, GDI1, GDI2, GDPD1, GDPD2, GDPD3, GDPD5, GDPGP1, GEM, GEMIN2, GEMIN4,
GEMIN5, GEMIN6, GEMIN7, GEMIN8, GEN1, GET1, GET3, GET4, GFER, GFI1, GFI1B, GFM1, GFM2, GFOD1, GFOD2, GFOD3P, GFPT1, GFPT2, GFRA2, GFUS, GFY, GGA1, GGA2, GGA3, GGACT,
GGCT, GGCTP1, GGCX, GGH, GGN, GGNBP2, GGPS1, GGT1, GGT7, GHDC, GHET1, GHITM, GHRHR, GHRL, GID4, GID8, GIGYF2, GIHCG, GIN1, GINM1, GINS1, GINS2, GINS3, GINS4, GIPC1,
GIPC2, GIPC3, GIPR, GIRGL, GIT1, GIT2, GJA4, GJB3, GJB7, GJC1, GJC3, GK, GK5, GKAP1, GLA, GLB1, GLB1L, GLB1L2, GLB1L3, GLCCI1, GLCE, GLDC, GLE1, GLG1, GLI1,
GLI2, GLI3, GLI4, GLIPR1, GLIPR1L2, GLIPR2, GLIS1, GLIS2, GLIS2-AS1, GLMN, GLMP, GLO1, GLOD4, GLRA3, GLRB, GLRX, GLRX2, GLRX3, GLRX5, GLS, GLT8D1, GLT8D2, GLTC1, GLTP, GLUD1,
GLUD1P2, GLUD1P3, GLUD2, GLUL, GLYATL1, GLYCTK, GLYR1, GM2A, GM2AP2, GMCL1, GMDS, GMDS-DT, GMEB1, GMEB2, GMFB, GMFG, GMIP, GMNC, GMNN, GMPPA, GMPPB, GMPR, GMPR2, GMPS, GNA11,
GNA12, GNA13, GNA15-DT, GNAI1, GNAI2, GNAI3, GNAL, GNAO1, GNAO1-DT, GNAQ, GNAS, GNAS-AS1, GNAT2, GNAZ, GNB1, GNB1-DT, GNB1L, GNB2, GNB4, GNB5, GNE, GNG10, GNG11, GNG12, GNG12-AS1,
GNG4, GNG5, GNGT1, GNL1, GNL2, GNL3, GNL3L, GNMT, GNPAT, GNPDA1, GNPDA2, GNPNAT1, GNPTAB, GNPTG, GNRHR2, GNS, GOLGA1, GOLGA2, GOLGA3, GOLGA4, GOLGA4-AS1, GOLGA5, GOLGA7, GOLGA8A, GOLGA8B,
GOLGB1, GOLIM4, GOLM1, GOLM2, GOLPH3, GOLPH3L, GOLT1A, GOLT1B, GON4L, GON7, GOPC, GORAB, GORAB-AS1, GORASP1, GORASP2, GOSR1, GOSR2, GOT1, GOT1-DT, GOT2, GP6, GPAA1, GPALPP1, GPAM, GPANK1,
GPAT3, GPAT4, GPATCH1, GPATCH11, GPATCH2, GPATCH2L, GPATCH3, GPATCH4, GPATCH8, GPBP1, GPBP1L1, GPC1, GPC1-AS1, GPC2, GPC3, GPC4, GPCPD1, GPD1, GPD1L, GPD2, GPER1, GPHA2, GPHN, GPHRA, GPI,
GPLD1, GPM6B, GPN1, GPN2, GPN3, GPR107, GPR108, GPR132, GPR137, GPR137B, GPR137C, GPR139, GPR143, GPR146, GPR153, GPR155, GPR156, GPR157, GPR158, GPR160, GPR161, GPR162, GPR173, GPR176, GPR176-DT,
GPR180, GPR19, GPR199P, GPR20, GPR26, GPR27, GPR3, GPR35, GPR37, GPR39, GPR50-AS1, GPR63, GPR68, GPR75, GPR75-ASB3, GPR83, GPR85, GPRASP1, GPRASP2, GPRASP3, GPRC5A, GPRC5B, GPRC5C, GPRC5D-AS1, GPRIN1,
GPRIN2, GPS1, GPS2, GPSM1, GPSM2, GPSM3, GPT2, GPX1, GPX3, GPX4, GPX7, GPX8, GRAMD1A, GRAMD1B, GRAMD1C, GRAMD2A, GRAMD2B, GRAMD4, GRAP2, GRB10, GRB14, GRB2, GRB7, GREB1L, GREB1L-DT,
GREM1-AS1, GRHL1, GRHL2, GRHL2-DT, GRHL3, GRHPR, GRIA4, GRID1, GRID2IP, GRIK1, GRIK1-AS3, GRIK4, GRIK5, GRIN1, GRIN2B, GRIN3B, GRINA, GRIPAP1, GRK1, GRK2, GRK3, GRK3-AS1, GRK4, GRK5, GRK6,
GRM2, GRM3, GRM4, GRM7, GRM8, GRN, GRPEL1, GRPEL2, GRSF1, GRTP1, GRWD1, GS1-24F4.2, GSAP, GSC2, GSDMA, GSDMD, GSDME, GSE1, GSEC, GSK3A, GSK3B, GSK3B-DT, GSKIP, GSN, GSN-AS1,
GSPT1, GSPT2, GSR, GSS, GSTA4, GSTCD, GSTK1, GSTM1, GSTM2, GSTM3, GSTM4, GSTO1, GSTO2, GSTP1, GSTZ1, GTF2A1, GTF2A1-AS1, GTF2A2, GTF2B, GTF2E1, GTF2E2, GTF2F1, GTF2F2, GTF2H1, GTF2H2C,
GTF2H3, GTF2H4, GTF2H5, GTF2I, GTF2IP12, GTF2IP4, GTF2IRD1, GTF2IRD1P1, GTF2IRD2, GTF2IRD2B, GTF3A, GTF3C1, GTF3C2, GTF3C2-AS2, GTF3C3, GTF3C4, GTF3C5, GTF3C6, GTPBP1, GTPBP2, GTPBP3, GTPBP4, GTPBP6, GTPBP8, GTSE1,
GTSE1-DT, GTSF1, GUCD1, GUCY1A2, GUCY1B1, GUF1, GUK1, GULP1, GUSB, GUSBP1, GUSBP11, GUSBP2, GUSBP5, GVQW3, GXYLT1, GXYLT2, GYG1, GYG2, GYPC, GYS1, GZF1, GZMM, H1-0, H1-1, H1-10,
H1-2, H1-3, H1-4, H1-5, H1-9P, H2AC10P, H2AC11, H2AC12, H2AC13, H2AC15, H2AC16, H2AC17, H2AC20, H2AC21, H2AC25, H2AC4, H2AC6, H2AC7, H2AC8, H2AJ, H2AX, H2AZ1, H2AZ2, H2AZ2-DT, H2BC10,
H2BC11, H2BC12, H2BC13, H2BC14, H2BC15, H2BC16P, H2BC17, H2BC18, H2BC21, H2BC26, H2BC27P, H2BC4, H2BC5, H2BC6, H2BC7, H2BC8, H2BC9, H3-3A, H3-3B, H3C1, H3C10, H3C11, H3C12, H3C13, H3C4,
H3C6, H3C7, H3C9P, H4C1, H4C11, H4C12, H4C13, H4C16, H4C2, H4C3, H4C4, H4C5, H4C6, H4C8, H6PD, HAAO, HABP4, HACD1, HACD2, HACD3, HACD4, HACE1, HACL1, HACL2, HADH,
HADHA, HADHB, HAGH, HAGHL, HAGLR, HAL, HAP1, HAPLN1, HAPLN2, HAPLN3, HAPSTR1, HAPSTR2, HAR1B, HARBI1, HARS1, HARS2, HAS1, HAS2-AS1, HAS3, HASPIN, HAT1, HAUS1, HAUS2, HAUS3, HAUS4,
HAUS5, HAUS5-DT, HAUS6, HAUS7, HAUS8, HAVCR2, HAX1, HBD, HBE1, HBEGF, HBG1, HBG2, HBM, HBP1, HBQ1, HBS1L, HCCS, HCCS-DT, HCFC1, HCFC1R1, HCFC2, HCG15, HCG18, HCG20, HCG25,
HCG27, HCG9, HCK, HCLS1, HCN1, HCN2, HCN3, HCP5, HDAC1, HDAC10, HDAC11, HDAC11-AS1, HDAC2, HDAC3, HDAC4, HDAC4-AS1, HDAC5, HDAC6, HDAC7, HDAC8, HDAC9, HDDC2, HDDC3, HDGF, HDGFL2,
HDGFL3, HDHD2, HDHD3, HDHD5, HDHD5-AS1, HDIP1, HDLBP, HEATR1, HEATR3, HEATR5A, HEATR5A-DT, HEATR5B, HEATR6, HEBP1, HEBP2, HECA, HECTD1, HECTD2, HECTD3, HECTD4, HECW1, HECW2, HEG1, HEIH, HELB,
HELLS, HELQ, HELZ, HELZ2, HEMK1, HEMK2, HENMT1, HEPH, HERC1, HERC2P2, HERC2P3, HERC3, HERC4, HERC5, HERPUD1, HERPUD2, HERPUD2-AS1, HES1, HES2, HES3, HES4, HES6, HES7, HESX1, HEXA,
HEXA-AS1, HEXB, HEXD, HEXIM1, HEXIM2, HEY1, HEY2, HEY2-AS1, HEYL, HFE, HFM1, HGD, HGH1, HGS, HGSNAT, HHAT, HHEX, HHIPL1, HIBADH, HIBCH, HIC2, HID1, HIF1A, HIF1A-AS3, HIF1AN,
HIF3A, HIGD1A, HIGD2A, HIGD2B, HIKESHI, HILPDA, HILPDA-AS1, HINFP, HINT1, HINT2, HINT3, HIP1, HIP1R, HIPK1, HIPK1-AS1, HIPK2, HIPK3, HIRA, HIRIP3, HIST1H3B, HIST2H2BB, HIVEP1, HIVEP2, HIVEP3, HJURP,
HJV, HK1, HK2, HK2-DT, HLA-A, HLA-B, HLA-C, HLA-DMA, HLA-DOA, HLA-E, HLA-F, HLA-F-AS1, HLA-G, HLA-H, HLA-L, HLCS, HLCS-AS1, HLF, HLTF, HLTF-AS1, HLX, HM13, HM13-AS1, HMBOX1, HMBS,
HMCES, HMCN1, HMCN2, HMG20A, HMG20B, HMGA1, HMGA2, HMGB1, HMGB2, HMGB3, HMGB3P22, HMGCL, HMGCLL1, HMGCR, HMGCS1, HMGN1, HMGN2, HMGN3, HMGN3-AS1, HMGN4, HMGN5, HMGXB3, HMGXB4, HMMR, HMOX1,
HMOX2, HMSD, HMX3, HNF4G, HNMT, HNRNPA0, HNRNPA1, HNRNPA2B1, HNRNPA3, HNRNPAB, HNRNPC, HNRNPD, HNRNPDL, HNRNPF, HNRNPH1, HNRNPH2, HNRNPH3, HNRNPK, HNRNPL, HNRNPLL, HNRNPM, HNRNPR, HNRNPU, HNRNPUL1, HNRNPUL2,
HNRNPUL2-BSCL2, HOMER1, HOMER2, HOMER3, HOMEZ, HOOK1, HOOK2, HOOK3, HORMAD2, HORMAD2-AS1, HOTAIRM1, HOXA1, HOXA10, HOXA11, HOXA11-AS, HOXA13, HOXA4, HOXA7, HOXA9, HOXB-AS1, HOXB-AS4, HOXB2, HOXB3, HOXB4, HOXB6,
HOXB7, HOXB9, HOXC-AS1, HOXC-AS2, HOXC6, HOXC9, HOXD13, HOXD3, HOXD8, HOXD9, HP1BP3, HPAT5, HPCA, HPCAL1, HPDL, HPF1, HPN, HPRT1, HPS1, HPS3, HPS4, HPS5, HPS6, HPSE, HR,
HRAS, HRAT17, HRC, HRH1, HRK, HROB, HS1BP3, HS1BP3-IT1, HS2ST1, HS3ST3A1, HS3ST3B1, HS3ST4, HS3ST5, HS6ST1, HSBP1, HSBP1L1, HSCB, HSD11B1-AS1, HSD11B1L, HSD11B2, HSD17B1, HSD17B1-AS1, HSD17B10, HSD17B11, HSD17B12,
HSD17B14, HSD17B4, HSD17B6, HSD17B7, HSD17B7P2, HSD17B8, HSD3B7, HSD52, HSDL1, HSDL2, HSF1, HSF2, HSF2BP, HSF4, HSH2D, HSP90AA1, HSP90AB1, HSP90B1, HSPA12A, HSPA12A-AS1, HSPA12B, HSPA13, HSPA14, HSPA1A, HSPA1B,
HSPA1L, HSPA2, HSPA2-AS1, HSPA4, HSPA4L, HSPA5, HSPA5-DT, HSPA6, HSPA8, HSPA9, HSPB1, HSPB6, HSPB9, HSPBAP1, HSPBP1, HSPD1, HSPE1, HSPE1-MOB4, HSPG2, HSPH1, HTATIP2, HTATSF1, HTD2, HTR1B, HTR2C

Factor: PHF8 (PHD finger protein 8)
